# ZNF333 (zinc finger protein 333)

Organism: Homo sapiens
Source: ChEA3 tissue library, innate immunity
Content: genes co-expressed with the factor in samples of this tissue

Co-expressed genes (300):
L2HGDH, HNRNPA1P40, AC109486.1, ZNF688, SHISA9, SH2D3A, NPIPB4, MTND1P23, KCNB1, UBE2D4, RP11-473P24.2, ZNHIT1, RPLP0P2, SHH, PRDM7, LYRM1, U2AF1L4, UBXN6, TMEM184A, AC009060.1, GFI1B, COMMD4, CNDP1, SFTPB, SHOX,
POLR1C, SCYL3, AC004386.4, FGF8, EEF1A1P31, CCNI2, SPATA17, NAALADL2, HNRNPA1P54, SLC3A1, ARHGEF26, KAT7, CTD-2062F14.2, INO80C, RP11-24B13.2, SLC24A2, RP5-928E24.4, ERBB3, SLC9A4, SIX3, RP11-324H7.1, RIT1, GRAMD4P3, GDPGP1, SKINT1L,
MYLK3, BCORP1, RP11-628J14.1, SPP2, ZDHHC14, MROH7, AC008565.1, RP11-38O23.4, HEPACAM, COL8A1, ZC3H8, MARCKSL1P2, SNX22, SLC4A1, NEUROD1, CPEB1, EMP2, RPS3AP46, PLAG1, CHST12, SRGAP1, ARID5B, SHISA2, EYA1, RP11-113I24.1,
PLD5, AC006509.7, SLC13A5, RP11-354K4.1, MAB21L3, RP11-93O17.2, EXPH5, DPP6, Z97634.3, DCD, MMACHC, RP11-325O24.5, SLC60A2P1, ANK3, CDH19, COMP, RP11-468E2.4, ETFBKMT, ZNF546, PCDHA5, OR9Q1, ZNF774, RP11-229P13.2, CLDN11, PCDHB1,
ABCC9, ANKS1B, TRIML2, GEMIN6, H4C15, PKP2, ARID3A, MIX23, RP5-994D16.11, TSLIG1, TPH2, CEP41, GSTO2, PGBD4, CTD-2521M24.4, NMD3, FAM107A, ZBTB25, COA8, GJD2, RHD, BATF, CHST6, CCBE1, PSPN,
NKAP, HERC2P8, PPIAL4G, PERM1, FFAR2, SAG, HERC2P5, TMEM212, RBM22P2, LOC102724594, CTC-479C5.12, RPSAP48, KLHL30, CDIN1, PGM5P2, CRPPA, RAD54L2, A1BG, USF1, GCNT3, MS4A2, GLIPR1L2, XKR9, AP4S1, RIC8B,
NEK5, BTBD9, AC073065.3, MICA, REXO1L1P, FRK, MRPS17, KLRD1, SPINK9, TOGARAM2, CA5A, WFDC1, RP11-358L22.2, RPS6KA5, RP4-583P15.14, MGAT4C, ZNF506, SLC4A5, SCRG1, GOLGA6L6, CYP3A5, INAFM1, ZNF280B, GSDMB, COL28A1,
SLC5A2, H2BC26, FANCD2, NPFFR1, ZSWIM1, ATAD3C, GPLD1, SELENOO, OSBPL6, SLC30A7, ZC3H11D, ZNF285, CYP2C9, TECR, RP11-484L7.1, SULT1B1, MTHFD2P1, RP4-583P15.15, PPM1K, SVBP, ADAM32, RNF152, TBC1D8B, CFAP69, KB-1980E6.2,
RP11-307A17.2, NANS, HTN1, POTEC, HPN, PDZD7, C15orf40, CCDC122, LYRM4, WDPCP, ASB3, ZBTB8B, CFAP92, MARVELD2, PLA2R1, GOLGA6L2, RNF215, ZNF462, PCSK5, MARVELD3, DOC2A, TRIM72, RP11-503N18.5, PRRT2, KCNE4,
MINAR2, WDR43, LIPH, ZP3, CIBAR1P2, EIF5A2, RP11-154D6.2, AKR1B15, ZNF26, ZNF835, MOB2, GYG2P1, LYPD5, RP11-629F19.1, MYOG, RP11-350O14.18, SACK1F, AAMDC, CFAP74, VSIG10, KIR3DX1, TIPE1, RP11-290O12.1, DDX52, PIGR,
RP11-10O17.1, INMT, KLK10, KRT26, HOXB13, AC156455.2, PDZD8, TCP10L3, CMB9-22P13.1, LMOD3, ALG14, CCDC169, SLC35G5, CYB5R5, BAG1, FAM221A, ARMCX7P, MCF2L2, LETM1, SCN2B, KLB, MAD2L2, FAM228B, MECOM, SLC27A5,
HLA-V, PARP15, FAM241A, TMEM220, ADIRF, LRG1, AC110615.1, PRR5, MC2R, SLC26A4, AP002962.1, TRIM59, KLHL34, FBXO15, PTCD1, NDUFAF5, RP11-574K11.31, ATF7IP2, PLPP2, ANKRD30B, RIMS2, BTBD19, RASEF, TYW5, FAAP20
